Organism: Mus musculus
Source: Enrichr library MGI Mammalian Phenotype 2017
Set type: genes associated with a phenotype

Genes (33):
Sufu Vangl2 Ctbp2 Itpr1 Tmem100 Pax3 Rest Mid1 Wnt1 Get1 Crybg1 Tcof1 Egr1 Gbx2 Nr4a2 Otx2 Exoc8 Nobox Rybp Ssbp3 Tmem67 Fadd Tbx4 Scrib Pik3c2a
Nr6a1 Eprs1 Cecr2 Cox4i1 Laptm4b En1 Fgfr1 Ptpn12

Gene list: MP:0003864 abnormal midbrain development
